CREM (cAMP responsive element modulator)
Homo sapiens, ChEA3 tissue library, adipose

Content: genes co-expressed with the factor in samples of this tissue

Co-expressed genes (300):
NR4A3, PDE4B, HBEGF, OSM, ZNF331, SAMSN1, SOCS3, SEMA4A, TRIB1, NR4A1, NAMPT, CSRNP1, JUNB, C7, IGHV2-26, C11orf96, ATP1B3, ADAMTS4, H3-3B, CD69, CHD1, SLC2A3, IGHV3-64, SIK1, VAPA,
IGHV4-55, MCL1, SERTAD1, CH17-60O17.5, IGKV1-33, PGAP1, NR4A2, IGLV2-11, C3orf36, PIM1, MLF1, ARID5A, DUSP2, RP11-415I12.2, MARCHF3, IVNS1ABP, UAP1, ETF1, CRY1, C2orf66, ETS2, GPRC5D, MAT2A, IGHA2, MAP3K8,
BCAS2, CH17-212P11.4, TRA2B, PPP1R15B, CXCL2, IGHV3-21, RAB28, TBX20, IGHV1-2, PDCD1, LONRF3, IGKJ5, RNF19B, ADAMTS9, ATG3, PEBP1P3, ARL5B, STARD3NL, IGLC7, UBE2N, FOSL2, KDM6B, IGLV3-21, ADAMTS1, IGLV3-19,
EGR3, IGHG2, MYC, IGLV1-40, AK6, CH17-60O17.7, IGLV6-57, CCL8, C5orf58, RHEB, IGKV3-15, IGLV1-51, GADD45B, IGKV1-27, RHOU, IGLC1, H3-3A, IGHV3-74, IGKV1D-13, NGDN, IGHV3-43, SYS1, IGKV4-1, AC233755.1, IGKV1-9,
CAMTA1, WTAP, CYB5D1, SELE, IGHV4-28, SNRPE, IGHV4-61, AC141272.1, PSMC6, SUMO2, CGRRF1, CH17-212P11.5, TFF3, MPZL2, IGHG1, RBKS, CNBP, C11orf91, IGLL5, IGLC3, SELENOT, BCL2A1, SRGN, GNG10, IGKV3D-20,
PSMA2, CDH19, THAP2, SARNP, LYSET, SRSF3, PSMA3, SUMO1, NAA20, NFKB1, RP11-294C11.2, IGKJ4, DNAJC27, IGKV3OR2-268, CTD-2007N20.1, IGHJ4, GABARAPL2, IGLV2-23, RPS7, IGHJ6, IGHV1-46, CXCR4, ARRDC4, NFIL3, IGLV1-41,
LAMTOR3, CYSLTR2, PNP, RAP1B, CCL2, SLC25A25, UBE2B, IGLV4-69, SRSF7, SEC11C, KLF10, GTF2A2, CASP9, GPN3, COL4A3, IGKC, CHSY1, IFRD1, SMIM30, COMMD10, IGHV4-39, TAF4B, POMP, BTG3, TM4SF1,
COX16, STX8, THOC7, IGLV1-47, THBD, IGHV3-33, AC233755.2, TGFB3, CDK17, FUNDC2, IGHV1OR15-9, IGHV3-72, IGLV1-44, USP12, SF3B6, KHDRBS3, PLAUR, CALM2, EGR2, PSMA1, CHUK, IGLVI-70, PPP2CA, COX7A2L, IFT57,
LY96, RNF139, PNRC2, MT1M, SNX4, IGHA1, PFDN5, LIPN, RBX1, CAPZA2, GLA, IGLV5-45, IGLV1-36, CDC26, HNRNPH2, C2CD4B, NDUFA5, ARC, EMP1, GLP2R, ITGB3BP, CR2, EIF3J, CCNH, TMSB4X,
SKP1, UBE2D2, KCMF1, EIF4A3, PLA2G5, PARL, RPF1, PAIP1, COPS4, RSL24D1, IFT43, UBE2E1, RNF138, RP5-916O11.3, UBE2D3, PRKRA, IGHV1-18, ZCCHC10, KBTBD2, ZFAND6, PPP2R3C, MCTS1, SRSF2, SEM1, RAB20,
SUPT4H1, DHX15, BORCS7, ZFAND2A, GLRX3, IGLV3-25, RPL36AL, TMEM126B, DPY30, LAMTOR5, SKIC8, GGCT, NXT1, POLR2K, NDUFS4, CLEC4G, ZNF263, ERH, C2orf76, IGHV1-24, PHF5A, IGLV2-18, SS18L2, IGKV3-20, KANSL2,
PSMB1, GPRC5A, DIO3, ZC3H15, GNA14, CEMIP2, RPL30, CDC37L1, COL4A4, ARAP2, HIKESHI, IGHV1-69-2, FRG1, EAF2, RAB1A, SAP18, RWDD1, YPEL5, ANAPC13, UQCRB, ATP6V0E1, PIN4, GTF2F2, BRK1, NFE2L2
